microRNA set: C15orf56
Species: Homo sapiens
Database: miEAA, miRTarBase mature

microRNAs (1):
- hsa-miR-335-5p
